Organism: Homo sapiens
Source: DisGeNET, all sources
Class: Finding

Score 0.1 to 0.3 (12):
BRAF COL2A1 SLC26A2 LIFR SMARCA2 STIM1 USP9X EXOSC2 AUTS2 SNX14 TBC1D24 BCORL1

Disease: Wide nasal base
UMLS: C1849667
